resistance to chemicals: decreased (ethylenediaminetetraacetic acid)
Candida albicans SC5314, Candida Genome Database phenotype annotations

Parent terms: is a resistance to chemicals: decreased

Genes whose perturbation gives this phenotype (1):
- DOA1 (Doa1p): null, homozygous diploid, classical genetics PMID:17379712
